Organism: Mus musculus
Source: RegNetwork

Targets (189):
1700067P10Rik, 5430421N21Rik, 5530401A14Rik, Acaa2, Adamts5, Adpgk, Agl, Alkbh3, Ap1s3, Api5, Atad2b, Atg4c, Auts2, BC055111, BC067074, Bhmt, Bpifb2, Bpifc, Cachd1, Camsap1, Cd200, Cdh17, Chtop, Ckmt2, Clcn4,
Col5a3, Cox16, Cox7a2l, Cpne2, Crem, Cse1l, Csnk1g1, Cysltr2, Defb43, Dusp1, E330018D03Rik, Eif4e2, Eif4g2, Elac1, Elfn1, Epc1, F3, Fam174a, Fars2, Fas, Fbxl17, Fbxl5, Fcrl1, Fhip1a, Flrt2,
Fnip1, Foxo1, Fst, Gpatch8, Gpr63, Grm3, Gtf2i, Hnf4g, Hnrnph3, Homer1, Hspa5, Hspd1, Ifi44l, Il1a, Il2, Irs4, Itgb6, Kif21a, Lef1, Lhx5, Lrig2, Lrrc59, Lrrn1, Lypd3, Maf,
Magea13, Maml3, Maob, Map2k1, Map3k1, Map3k9, Marchf10, Mcf2, Mettl8, Mkrn3, Mtcl1, Mtf2, Mtmr4, Muc1, Myoz2, Nab1, Nedd8, Nfatc2ip, Nfia, Nkiras1, Nrbp1, Ophn1, Opn3, Pcdha10, Pcdha11,
Pcdha12, Pcdha9, Pcdhac1, Pcdhac2, Pcgf5, Pcyox1l, Pex3, Pex7, Pgbd5, Phactr3, Pim3, Pomgnt1, Pou4f1, Ppbp, Ppm1b, Preb, Prex1, Prl8a2, Ptchd1, Ptger2, Ptp4a1, Pum1, Pxdc1, Rab21, Rab3c,
Rab40b, Rapgef2, Rbm11, Rbm15b, Rbm39, Rffl, Rhoq, Rnf149, Rnf6, Rngtt, Rpn2, Rprd2, Rsbn1, Runx1t1, Sack1g, Scpep1, Sema5a, Set, Sf3b3, Sgcz, Slc25a13, Slc6a15, Slc8a1, Slco6d1, Slfn4,
Smarca2, Sp1, Sp9, Spry4, Sptbn2, Srpk2, Ssxb1, Ssxb10, Ssxb13, Ssxb2, Stim2, Svep1, Syt4, Taok1, Tbl1x, Tchhl1, Tgfbr1, Thpo, Timp1, Tlcd3a, Tm7sf2, Tmem11, Tnrc6b, Tpx2, Tril,
Ube2w, Vegfd, Vldlr, Vma12, Vsig4, Vstm2a, Yes1, Yrdc, Zcchc12, Zfand5, Zfp148, Zfp36, Zfp579, Zfp644

Regulator: mmu-miR-411-5p
